GO term: transcription factor AP-1 complex
Species: Mus musculus
Database: Gene Ontology annotations
Description: A heterodimeric transcription factor complex composed of proteins from the c-Fos, c-Jun, activating transcription factor (ATF) or JDP families. The subunits contain a basic leucine zipper (bZIP) domain that is essential for dimerization and DNA binding. Jun-Fos heterodimers bind preferentially to a heptamer consensus sequence (TPA responsive element (TRE)), whereas Jun-ATF dimers bind the cyclic AMP responsive element (CRE) to regulate transcription of target genes.
Identifier: GO:0035976
Synonyms: Activating protein 1 complex; AP-1 complex; AP1 complex; transcription factor AP1 complex
Parent terms: is a RNA polymerase II transcription regulator complex
Aspect: cellular component
Evidence codes: IEA electronic annotation; IPI physical interaction; ISO sequence orthology

Genes annotated directly (2):
- Fos (Fos proto-oncogene, AP-1 transcription factor subunit): part of, IPI PMID:1631061; IEA; ISO
- Jun (Jun proto-oncogene, AP-1 transcription factor subunit): part of, IPI PMID:1631061; IEA; ISO

Genes annotated directly: part of, IEA; ISO (4):
Fosl2, Junb, Jund, Nfatc2
